# Positive Regulation of Protein Phosphorylation (GO:0001934)

Organism: Homo sapiens
Source: Enrichr library GO Biological Process 2026
Set type: genes annotated to a Gene Ontology biological process
Resource: http://www.geneontology.org/

Genes (115):
BMP2 RAP1A IL11 CREBL2 MRNIP EREG TRAF4 BRAT1 RSPO1 CNOT9 ODAM SEMA4D THPO SPRY2 MTOR AKT1 LACRT AGAP2 ATG14 TRIM6 RARRES2 MAD2L2 PELI2 NPTN ACVR2A
TBX1 HDAC3 RASSF2 XBP1 IL34 CLIP3 TAB2 TOM1L1 MMP9 MUSK ERBB4 BANK1 MMD2 PPIA ADCYAP1 CARD14 MYDGF WDFY2 ARAF RAC1 CDKN1A MAP2K3 PTPRC TENM1 PDCD10
CSPG4 OSM NIBAN1 PIK3CA CEMIP RAPGEF2 ITLN1 LAT PTK2B PROM2 VEGFA IL6 PIN1 TNK2 CIB1 FLT4 RACK1 ANGPT1 BRAF WNK3 CACUL1 NEK10 IL15 RALBP1 ALS2
C3 EGF CD80 STK4 GAS6 GPER1 FBH1 MAPK1 VEGFB FGF10 FGF7 FAM20A EGFR FAXDC2 RAF1 MMD DDRGK1 DDR2 LIF STOX1 LIMCH1 JTB THBS4 LCP2 RASGRP1
CSF1R IRGM ARRB1 SNX9 PLAUR MT3 UBE2K FGF19 KDR ANGPT4 BMP4 IP6K2 ZNF268 AKTIP SIRT1
